A3/KAW
Homo sapiens, Harmonizome dataset Klijn et al., Nat. Biotechnol., 2015 Cell Line Gene Expression Profiles

Set type: cell line
Association: gene-cell line associations by differential expression of gene across cell lines
Measurement: gene expression by RNA-seq

High expression (1638):
SLC10A7, CD160, SDHAP1, NOMO3, DNAAF1, GALNT18, SLC38A5, FBXO16, WARS1, MISFA, SNORD17, S100PBP, PGK1, BUD23, ASAH2B, COX10, ZNF586, LOC401010, MIR761, CCDC163, TFRC, ATF6, SRP68, MED18, CGREF1,
FIGNL1, UQCRH, LOC100127974, TYRO3, LOC100294362, ZBTB40, HDIP1, AGO1, YWHAEP1, USP3-AS1, SRPK2, AARS1, ODAD4, RFT1, USP3, AVL9, IFTAP, HIBCH, SPTY2D1, TRAPPC3, NOMO1, TENT5C, P4HA1, TIMM17B, HELB,
TEX19, CCDC181, FAHD2CP, METAP1D, SMAD5-AS1, CES3, SDE2, DNAAF5, TOR1AIP2, ADPGK-AS1, OTUD5, GYG1, DRC9, PPIH, CYBC1, PPP1R2B, CTR9, UFL1, ZNF460, TXNL4B, MIR639, CACYBP, GPAT2, ATG4C, NFXL1,
FAM114A2, SNURF, DNAJB11, SNRPN, KLHDC4, CYB5R4, SNORD43, HMGN5, RSPRY1, LRRIQ3, OXNAD1, KIF2A, KLHL27, ERN1, TAF1L, SMC1B, WFDC3, SLIRP-OT1, PHKA1, C11orf65, SMNDC1, PCYT1A, NRDC, NDUFAF1, JPH3,
PMS2, CEP128, DCPS, SEC63, SNORD16, VCF1, CCNC, SFXN4, EFCAB7, USP16, TBL1XR1, YARS1, PIM2, SNORD67, C16orf46, NRSN2-AS1, ZMYM6, DNAAF4-CCPG1, CEP19, EIF2D, AGA, DDOST, LOC100128105, GLDC, CD4,
FAM151B, USP48, MTNAP1, CCPG1, LOC100507258, SETDB2, KIAA0513, SNX5, RORA, SELENOK, CCDC88C, PRPSAP1, ABHD18, RNF157-AS1, EIF3C, MANF, ZNF101, OXSM, COX18, GRK6, CCDC34, MIR3652, CMTM8, PPP1R2, DPY19L1P1,
BPNT1, SPAG4, PKIG, XRN1, LOC100506071, SPATA17, SPATA7, CORIN, PDHB, ELL, ATP11B, EIF2B3, TGFBR3, SRP19, ALG5, STK4, EIF4E3, IFT38, MARK3, ISG20, RPS14, POLN, CHST12, SSR1, SNX27,
LOC283788, APOOL, DNAJC8, ZNF813, SENP5, MIR3620, PGAM1, RNF113A, RNF157, TKFC, LOC100506136, MIR632, SERP1, KLHL12, RGS16, ZRSR2, ERMARD, IL6ST, SNORA73B, MED8, MTF1, PQBP1, USP45, PLCXD1, PPIE,
NLRC5, MUTYH, SIRT4, FPGT-TNNI3K, POLR1C, TUT7, SSR3, TSLIG2, RNF213, PIPSL, LOC100133331, ADPGK, ZUP1, SEL1L, MBTPS1, UTP4, TIMM17A, COX7B, MRPL37, DENND2C, TBX21, SSR2, SELPLG, DNAJC28, DUS2,
OSTC, AGO3, CCDC32, USO1, CLGN, PABPC4, PIGS, MYDGF, PPP1R8, MIR4720, VOPP1, MTO1, PPP2R5C, FHIT, MYCBP, RNF34, GJA9-MYCBP, U2AF1L4, EXOSC1, CNIH4, MIR4315-1, LOC100129924, SPATS2, RRAGD, PRDM1,
IGBP1, HESX1, HSD17B10, EMC7, TBX19, TRNAU1AP, ATP5MJ, TSNAXIP1, SAR1B, LINC00467, H4C5, RAP1A, LINC00339, NR6A1, NPIPA3, CPLANE2, MKS1, SRP54, TMEM107, SYCE2, MAN1A2, ZFAT-AS1, NHLRC3, FAAHP1, MDS2,
DZANK1, TKTL1, LTK, FBXW7, YTHDF2, B9D1, ZC2HC1C, MAGT1, CEP70, ABCB10, RUMY4, SNHG3, YOD1, NOB1, PSMB8, THOC7, PIERCE2, MAN2A1, ZNF563, SNORA73A, LDHA, SIRAL1, MIR564, USP2, GPHRA,
CCDC134, MIR611, SEC24A, GEMIN8, PSMD4, GNL2, TIGD4, TOR3A, FNDC3A, LOC100134822, NIN, RPN1, NAIF1, LNP1, RPTOR, DEMA1, REP15, RAG2, KANSL1, WDR25, ATP6V1C2, SPCS1, UPRT, RBM12B-AS1, NMD3,
PLRG1, SAXO6, MIR4721, DCAF4L1, TMEM161B-DT, C16orf95, MC1R, HSP90B3P, TRMT1L, FKBP11, GNG3, NIT1, COCH, CKLF-CMTM1, RPP14, MIR3655, GATM, TRMT10B, WDR33, SPATC1L, TMEM39A, ZNF41, RAD51C, UPF3A, ZNF876P,
NPM1, ZNF182, UBE2G1, MIR4742, POGLUT2, LZTFL1, RWDD2A, LINC00997, RFC1, GPATCH3, SNORA31, FXR1, LAG3, ACTR6, SNORD74, TTC21A, NMRK1, MAPK6, NDUFA13, LOC100128130, MTIF2, PDIA6, CKLF, KCNE2, MIR922,
PDK1, PFKFB1, SARNP, ZDBF2, LOC100506379, NAXE, CFAP96, FLVCR1-DT, LOC100507316, LONP1, PSMA5, IRF2, SNORD118, SEC14L1, PPP1R27, ITGB1BP1, PLAC8L1, MICOS10, UBALD2, TUT4, LOC100335030, PHACTR4, PET117, SLC25A12, FGGY,
CASP10, GPBP1, INIP, INTS12, CPEB3, UTP3, MIR4751, MDH1B, EIF3I, DICER1-AS1, FRA10AC1, IFT74, TOP1MT, ATP5MG, ZNF548, COPA, CARNMT1, CATIP, FAM162A, PRDX4, NUDT9, TXNDC11, LOC100508408, DYNC2LI1, TMCO1,
GTF2H2, DHDDS, PPM1M, CINP, ZNF253, TCEANC2, PNLDC1, RSRC1, SKA1, LIN52, GEMIN7, SEC61B, ZNF732, SETMAR, ITGB3BP, SHCBP1, RCHY1, PLAGL2, PGM3, ZBTB37, SPATA24, NDUFS5, SNORD125, GTF2H2C_2, YIPF1,
SLC25A20, RPL6, GSTM2, LOC285074, SNHG5, GTF2H2C, ZNF525, IGSF8, USP2-AS1, PUS3, ANKRD31, ETFDH, DDX24, UBB, ZNF322, DCLRE1A, PIGB, EIF2A, PGBD4, SNORA40, CCDC13, FASTKD1, USP30-AS1, STX8, AQP3,
CCDC167, MIR3653, NKIRAS1, FABP5, TAF12, GNL3L, SIRT3, RTF1, GMPPA, PHF21A, GCNA, SMC5-DT, LOC100506083, PSMB8-AS1, SNRPG, TM2D1, SPCS2P4, FOXH1, ROCK1P1, ARID3A, H1-4, ZNF143, RNF122, GALR2, WASHC1,
ATOSA, ZNF691, DRC1, AUP1, MIR4707, TMEM253, SNIP1, RYBP, ASB8, LMLN, CASP3, DAD1, CTH, ZBTB32, BSCL2, TMEM50A, P4HB, PRIMPOL, GBP2, GLT8D1, ZNF252P-AS1, BOLA1, ERH, FAM217B, C1orf50,
CSTF3, CIAPIN1, FSAF1, NPIPA2, ABCB7, ANP32CP, MRPL22, TLCD4-RWDD3, LINC00933, SNX32, RFESD, FBXO38, DRG1, BABAM2-AS1, ATF5, PTP4A3, TYW1B, AMPD1, OSBPL6, MEF2D, MAP3K13, TDP1, ZCCHC9, H4C16, FAHD2A,
PARS2, PSMD7, TAF5, CIMAP2, ARIH2OS, IGFLR1, EPRS1, EIF3CL, C18ORF21, HMGCL, XPNPEP1, CCR10, SLC33A1, MAP4K1, TMEM44-AS1, MIR1307, PROSER2-AS1, RUMY1, ANKRD37, ZNF107, PARL, CYTH1, WDR18, MIER1, ZNF761,
CTRL, GTF2A1, RPS13, ARF1, PDHA1, GNAT2, ATP5PF, MIR3916, NT5C3A, RLF, FBXW4P1, SLC2A4, RHBDD1, LOC642236, DNAJB9, CHFR, MEI1, SNORA53, HYKK, ZNF684, ATRAID, UTP11, EYA3, GALM, PHC3,
ZMPSTE24, H4C3, SYF2, ABRAXAS1, PPIB, SELENOS, FOXRED1, YBX1, KTI12, FBH1, PREB, KLF13, C9orf85, LONP2, RSL24D1, NAPSA, SNORA41, SEC24D, SNX22, PPM1N, SDAD1, SNHG8, ZNF812P, ZC3H8, CD58,
SDCCAG8, ANKDD1A, WDR53, VPS33A, SDHB, LINC01140, PJVK, HYCC2, BTG2, LOC729737, LOC440600, ZNF484, SMPD3, LOC100506804, ETFBKMT, DNAJC19, AAK1, TMEM232, INSIG2, ZBTB11, SHQ1, ALDOC, DNAJC24, TBCCD1, CSNK2A2,
SATL1, CCNK, TTC28-AS1, METTL25B, PBXIP1, UBL5, KDM4C, COLEC11, MICB, TERF2IP, NARF, CWC27, SNORA55, FNDC3B, CFAP68, SRP72, ALG1L2, SPCS3, AIG1, SSBP3, LOC100507250, SEC14L1P1, CEP162, PRPF38B, PRPSAP2,
ARID3B, SERGEF, MRPL10, IRAK1BP1, NPRL2, DICER1, IL6R, PSMB4, DERL2, LOC646762, C4orf33, CBR4, TSLIG3A, ADSL, INPP4A, DNMT3B, TMEM59, ZNF671, ADCK5, ZFAT, FUBP1, ALG6, TRIT1, ZNF430, KDM4A-AS1,
ADA, ITGB7, PSME3IP1, SNORD101, CCDC192, IDH1-AS1, DNASE2, MED16, MAP3K5, ZNF669, ARPC5L, MKNK1-AS1, PSMB10, PAK2, TMED5, RASA4, LRRC46, CCDC30, MSRB1, LRRC37A2, LINC01347, TUFM, MR1, EDEM2, RASA2,
ATG4A, SMG1P2, MTMR14, KICS2, B4GALT3, ZNF678, ENTPD3-AS1, ETV3, MKRN2, HSPA5, TSLIG1, CHAC1, UBA5, AKAP17A, ASNS, LOC732360, EDEM1, BTN3A2, ESCO1, IL4I1, ABHD14A, C3orf52, JARID2, DENND6B, DLEU1,
TTC41P, FAF1, CMTM7, P2RX5, DYRK3, TDG, FARSB, ITGAL, TMEM258, TPI1P2, POLR3GL, ZNF207, LOC100289097, INHBE, CDKL3, IQUB, PLAG1, COA8, CHAMP1, DHODH, TCEANC, ZNF485, CLINT1, MGAT1, CPSF4L,
MNAT1, YBEY, ZNF595, IFI27L1, HNRNPLL, RAVER2, AGK, ABHD5, TMEM41A, EPS15, MANEA, TAP1, ALKBH2, RIBC1, GRPEL2, PPP5D1P, CPT2, DDHD1, SEC31A, RBIS, RMND5A, DNAH14, UFSP2, PITPNB, KIF27,
GLCCI1, BRWD3, SDHAF4, CBFB, CCDC39, DDI2, C6orf52, RASA4B, CHD4, GPATCH2, GAA, LOC143188, TMC3, BLOC1S5-TXNDC5, KLHL8, SMG1P5, LSM10, SFXN2, GIN1, MCL1, PDIK1L, HSPA13, CDYL, C1GALT1, PRPF38A,
ZNF267, SNAP47, FAM229B, CUL1, MTDH, CHD9, ANKRD34A, SBSPON, TXNDC5, USP7, PPIL3, ZNF154, LRRC23, VKORC1, SWT1, CFAP53, NDUFS2, ANKRD19P, TBC1D1, PSMD6, BST2, CNDP2, TAF1, ATAD1, RNF13,
RBKS, SS18L2, FBXL4, DCAF5, STOML2, NFIL3, SNORD51, SLC10A5, ITPR2, CNEP1R1, TMEM208, RASSF5, PSMB3, HAX1, POLL, ERLEC1, SH3BGR, HIVEP2, TLCD4, LMAN2, GUCA1B, LINC01560, UROD, NOAZFP, MLYCD,
SERPINI1, AP4E1, IFI30, PIH1D1, PSMC1, GPKOW, IFI27L2, SNHG33, TRAF3IP3, MEIG1, TTC39B, MAPKAPK2, TMUB1, ZFP69B, SNX18, SNORD100, OMA1, POTEKP, LINC02901, PCAT6, EDEM3, MRPS15, C19orf38, CDK8, CLK3,
CFLAR-AS1, SCOC-AS1, SCAPER, PPP1R15B, LIMD1-AS1, PIGH, MRPL55, HSD17B8, PTCD2, LOC339666, RCN3, ST6GAL1, LARP1B, CDCP2, FTCDNL1, RPPH1, DPM3, RBM34, JMJD6, FBXO15, ZNF79, PEX12, CPAP, MIR4435-2HG, MIX23,
CPSF2, RPGRIP1, GABARAPL2, GOPC, JUNB, CYTOR, EFCAB14-AS1, NOMO2, ACAP1, DNAJA2, CMYA5, SSB, SIAH2, AMZ2, GCDH, LAP3, FAM87B, FAM86B3P, CARS1, PRKD2, CRADD, SNORA18, NSMCE2, DNAJC1, BMP6,
NT5DC1, LTA4H, BTN3A1, TRIB1, RPL10A, EMC4, CHRD, PTENP1, ALG2, TADA2A, RPSA2, SDF2L1, SRGAP2, MAGOH, LINS1, JTB, GART, LDHD, LOC440300, RPS27, SNORD95, XPNPEP3, MTHFD2, SEPHS2, MRFAP1L1,
DCBLD1, PAOX, MXI1, ANP32AP1, LOC100128077, THRAP3, AMZ2P1, LOC100288846, PPP1R3D, NPIPA5, PER3, RTN4IP1, FHL3, RSPH1, ZNF44, ZBTB25, AGGF1, SPATA32, ABHD1, LOC100134091, FPGT, EMC3, TRIM69, IPMK, U2SURP,
PSTK, LDHAL6A, GNL3, NUP210L, COMMD3, EIF2AK3, BBOF1, RAB27A, MGAT2, FLJ13224, RPL13AP5, CENPBD1P, ZFP69, RUNDC3B, LIMD1, UBE3D, LEKR1, TADA1, THAP2, EIF1B-AS1, BLOC1S6, FES, FTX, RADX, TXNIP,
ZNF114, BBS4, INPP5B, ADK, SNORD42A, CTSS, RASGRP3, KARS1, FAM227B, MEAF6, ATXN1L, KBTBD3, MKNK1, CCDC59, BAK1, HSD17B6, RPS10P7, ZNF239, FAHD2B, CPNE5, TSGA13, ASF1A, CASP9, PFDN2, STPG1,
MRPS18B, ATP6V0B, UBE2J1, SLC67A2, FTO, ELOA, PPM1K, DEPP1, BOP1, BUB1, RUBCN, ZNF184, N4BP1, ANP32E, THNSL1, VWA8, ZNF69, LRBA, LOC100507002, HERPUD1, NIPAL3, ZNF136, PSMB9, LOC400927, SESN2,
C17orf58, MROH8, MRPL20, TOE1, SAXO4, ABCF3, LOC642423, CNOT6L, ZNF18, ZNF426, GALK1, PDP2, LOC100507291, DMC1, ZNF490, SNORD42B, PCK2, GAS5, H2BC7, HSP90B1, PDIA5, WWOX, RBM45, UQCRHL, VRK1,
TAF1A-AS1, ST6GALNAC4, KDM4A, LOC100289098, GPATCH11, USP15, SNORA14B, SLC9A5, ABT1, FLCN, MMACHC, GORASP2, EXD2, SLC18B1, DNAAF2, PPP4R3A, APOBEC3D, PPOX, RNU7-1, RPLP0, KYAT3, FICD, GDPD1, TUBD1, KIF21B,
LOC100505932, IMMP1L, EZH2, ZBTB17, IFT70B, PPP3CC, MRPS18C, CSNK2A3, PHTF1, PPP2R5A, LOC400099, SNORD102, OSBPL9, PRKAR2A-AS1, TMF1, MAP2K1, IQGAP2, TATDN3, ARL17A, ZNRF2P2, TBCA, TAMM41, UTP6, STX17, LOC100506922,
CNOT1, SNORD49B, SEC23B, SENP2, COPS2, LDLRAP1, VHL, FOCAD, GHITM, HADHA, TRIP11, MIR630, SNORA50A, TRA2B, LOC100506325, EML5, IDH2, CCDC73, FOXP3, ALDH6A1, FUNDC2, LOC100505942, QRICH2, PPCDC, TXLNA,
LOC100507395, MAP1LC3B2, HEATR3, PDCD10, CNOT10, RNF115, FAM3C, NPL, PXK, TMED10, TEX56P, ZNF304, WDR41, EIF2S3, KRABD5, SNORD14C, QRSL1, ZNF273, HAUS4, DDX59, SSR4, CLPX, JAK3, AMDHD1, OPLAH,
RPL36AL, PMS2CL, CCDC125, MRRF, ZNF596, USPL1, ZNF708, NACA2, ZMYM5, NGLY1, SLC6A9, XPO5, PIGU, CEP85, DRC2, SRRM1, RFC4, SNAPC5, C12orf60, PCNP, SMG7-AS1, CHORDC1, EIF3M, NHLH1, PMS2P1,
RPS8, MED6, CCNDBP1, ZNF431, APOM, ARIH2, SNRNP40, MATN1, ZFP1, TEKT4P2, CCNB1IP1, PFKFB4, SOWAHD, LCA5L, LAS1L, ARHGAP19-SLIT1, LOC100294341, CBX3P2, SCARNA2, PRR4, RNF170, CABIN1, ALKBH5, PSMD10, DDX50,
ZNF396, PTCH2, KDELR1, BMP8B, ZNF816, SPACDR, ZNF138, MED28, DERL1, CBS, PPP1R21, SPCS2, DNAJC3, ZNG1A, CDNF, FRG1BP, PMS2P5, PTGES3, POLG2, MALAT1, PIGA, SHMT2, MAN1A1, GPR155, ZNF681,
ATP5F1A, LOC256880, PKIB, LINC01431, MRPS14, NASP, PMS2P2, COX4I1, LOC729603, COASY, NDUFA9, IL1RAP, WNT10B, SLC12A6, EGR1, CMC2, LYPLAL1, KBTBD8, POMP, RAG1, CMC1, MRPL40, OXLD1, MRPS9, ZSCAN20,
FAM78A, EDRF1, MKLN1-AS, ZFP36, NEMF, MARS1, SLC22A1, SLC30A5, SF3A3, SRSF10, H2AC12, UHMK1, ATP6V0D1, POP5, EIF1B, TSEN15, PDSS2, STAT4, PYCR1, TMEM128, KCTD20, FSIP1, MIR1244-1, SLC51A, KRAS,
STX18-AS1, MIR2110, NEK1, GIPR, COQ3, SNORD103B, DDN, FAM53C, WDR59, LOC389765, TCP10L, OGFOD1, HADHB, SLC25A51, GFPT1, EIF5, L2HGDH, AASDH, ERP44, KCNIP2-AS1, DNM1L, ALDH1L2, APTX, TNFRSF10A-DT, ENTPD7,
ZNF670, IARS2, ME2, ZNF710, ATP13A1, ZNF124, ERO1A, UBE2O, GATB, KASH5, TARS2, GOLGA2P7, ATP7A, ZCCHC10, BHLHE40, METAP1, IL10RB-DT, LOC653739, CCNT2-AS1, ANAPC5, NAA35, GTF2B, MTX1, HLTF, DMAP1,
CNOT9, PRR29, PRIM1, CHMP4A, GAB1, ZMAT2, CDC26, SNORD94, PPWD1, ALG3, VARS1, HSP90AB3P, ZNF233, TBPL1, COMMD1, AK2, PPT1, PRICKLE2, C1QTNF9B, ATF4, LGMN, ZNF652, MPV17, ARHGAP19, LOC100288069,
NLRC4, PARG, NGDN, LOC100507670, SLC68A1, PAPSS1, QTGAL, SNW1, TOMM34, BRF1, SNORD89, UAP1, PRO0611, GPLD1, DENND1B, ZCCHC7, MISO1, SNORA71A, RTBDN, COX6B1, ZNF92, MIR210HG, CAPZA1, CDADC1, ATG2B,
CEP350, POLR2D, LOC730101, GALK2, GLA, ATXN3, LOC727896, GTF3C3, ZNF571, LSM6, STIM1, RNF185, EPB41, INTS13, GPR179, SEC61G, MYO15A, UQCC4, IL15RA, ODAD1, CIRSR, VRK3, USP10, SEC11C, ELP4,
ZNF91, ZNF506, MINPP1, LOC100507462, ZNF791, STT3A, ANKZF1, NOCT, LINC00957, POU2F2, GDF9, ZC3H11A, LOC100289511, NUDT12, ZNF70, PYCR2, TXLNG, RAB3GAP2, FBXO48, RPGR, DDX28, SLX4IP, RAPGEF2, NAPA-AS1, ITGB1BP2,
EIF2S1, SNORA65, DCUN1D5, ZNF747, TSC22D3, LOC100507501, GUSBP4, CASP7, GID4, EIF4E2, PRH1, CCDC66, PSMD13, IK, ARV1, SRGAP2B, AK4, SPSB1, THAP5, ZNF14, PA2G4P4, MYNN, MRPL47, SCNM1, NSUN4,
FAS, SNORA26, PSMD12, NUS1, ZNF721, UXT-AS1, GTF3A, DNAH6, ACP6, LOC100287049, FTSJ1, LRPAP1, ALDH8A1, MMAA, CFAP70, DNAH12, HCFC2, ZNF100, SMAP2, ATP5PO, RPUSD3, ADPRM, FKBP2, TNFAIP8L2-SCNM1, FH,
EBP, CFLAR, PKD1L1, EML2-AS1, FRG1, LOC100289092, RBBP5, COX7A2L, ADCY7, HDAC8, F2R, LOC646214, KLHL3, SMKR1, TAF1D, ZNF593, GOT2, ZNF670-ZNF695, NDUFB4, MCPH1, C1orf162, LINC03124, FHOD1, SLC5A2, RPL26L1,
XPA, TIMM9, ZNF714, RPS23, KAT14, TBCE, RNFT1, ZNF585B, SLC25A44, PROB1, VIPAS39, PELI1, DNAAF3, PTPRCAP, MRPS31, RAN, SNORA44, JMY, EMC2, DDX10, SRSF4, RAD17, METTL15, MRPS21, ARFGAP3,
USP38, H3C2, LOC100128164, BBS7, NUF2, BTBD8, SULF2, DPAGT1, MFAP1, RPL11, TMPRSS6, WHRN, ZNF778, OPA1, EIF2B5, C3orf49, WIPF1, TRADD, FMNL1, ELP3, TXNL1, ERP29, RBAK, ZNF433, KIAA0040,
LINC00662, OXA1L, ENTPD4, HSF4, ZNF200, MT-TA, CA9, SLC7A5P1, HELZ, SLC27A5, PSEN2, NRAS, LOC283693, IKZF5, SUB1, FOXN2, PARVB, BBS12, IFNAR2, LINC00663, INTS6L, ZNF625-ZNF20, FBXO42, LMAN1, STK40,
SCARNA22, LRTM3, SYNE1, SP140, CKS1B, LOC642441, GPR157, HLA-DOB, USP30, APRG1, INTS6-AS1, ZDHHC4, NRBF2
